Organism: Homo sapiens
Source: DSigDB
Evidence: text mining of abstracts

Genes named with it (13):
- ARCN1 (archain 1 coat protein complex I subunit delta): PMID 21138499, 22336262, 23731768, 22046961, 22085439, 21145720
- DNAI1 (dynein axonemal intermediate chain 1): PMID 22816878, 22525390, 23583567, 22357130, 21531015, 23524015
- FEV (FEV transcription factor, ETS family member): PMID 20659577, 23102189, 20816833, 22235841, 21080743
- IL4 (interleukin 4): PMID 20185927, 20003162, 21917909, 23902840, 22401993, 20193756
- IL6 (interleukin 6): PMID 22500185, 20855648, 22101762, 22125636, 20307681, 23533638
- MAPK3 (mitogen-activated protein kinase 3): PMID 23088211, 23186269, 22465343, 22028912, 23969332, 24388637
- MMP9 (matrix metallopeptidase 9): PMID 19925785, 22461694, 22461694, 20826145, 20826145, 22546485
- NR3C1 (nuclear receptor subfamily 3 group C member 1): PMID 23363416, 21903370, 21917909, 22401993, 23617551
- OPTN (optineurin): PMID 23711848, 23711848, 21903370, 23573194, 21917909, 20307681
- PDE4A (phosphodiesterase 4A): PMID 23389862, 23389862, 21611147, 24066150, 24066150
- PPM1K (protein phosphatase, Mg2+/Mn2+ dependent 1K): PMID 22260527, 22357130, 22069361, 24621109, 22188731, 23524015
- REEP5 (receptor accessory protein 5): PMID 20714376, 23368897, 23525511, 20214460, 24138688
- TNF (tumor necrosis factor): PMID 20185927, 22306235, 22246000, 24219422, 20061444, 23533638

Compound: CHEMBL605993
